RERFLCAD1
Homo sapiens, Harmonizome dataset DepMap CRISPR Gene Dependency

cell line derived from lung (Cancer Cell Line Encyclopedia)

Link: https://depmap.org/portal/cell_line/ACH-000791
Set type: cell line
Association: gene-cell line associations by sensitivity of cell line to gene knockdown
Measurement: relative cell proliferation

Genes (173):
SLCO1A2, IAPP, ASPNAT, SLC43A3, WDCP, ETFBKMT, NKX2-1, GLP2R, BMAL1, ASCL3, SLC7A8, GYS2, SLC15A2, KBTBD12, CYP26B1, MGP, ERVFRD-1, DNAI7, KIF4B, ACOT12, ATP1B2, RERG, TMTC1, IRF6, H4C16,
KCNK13, VSIG8, TDG, PAGE1, RNASE9, TLE3, SYT10, IL37, FAM151B, KAT6A, TNN, MANSC4, APEX2, OR5J2, CMTM5, NLGN2, PPY, CATSPER3, MCEMP1, DRAM2, GZMB, USP15, SLC22A25, OSBPL1A, HIGD1B,
ANG, SLC35G3, CBY1, OR5AU1, CCL14, SAXO4, EFCAB5, IPO8, SLC26A8, LMNTD1, VPS4B, SLCO1B3, FBXW10, SLC25A52, TRPV2, COL7A1, GPR155, SLC22A17, PGLYRP3, TPM4, GNLY, OR4X1, COL8A2, HERC4, PSAT1,
SOCS5, PLA2G2D, FNDC8, CRLF3, ANKRD31, PSMB11, ASPHD1, TLCD4, RIOK3, CASR, SPDYE4, FABP12, CCL25, BBS9, XAGE2, ATP12A, IL12RB2, SLCO1C1, CD86, FOXO3, ITPR2, COL17A1, ALDH7A1, PLCXD2, IL1A,
C1orf162, E2F1, RAB27A, TAS2R4, MED25, CRISP1, USP22, DDC, DIRAS3, ASNSD1, PLA2G4B, HCLS1, NPHP1, GAP43, RDH10, BBS2, MYH6, TSHB, PLA2G4D, LRCH4, ZNFX1, CNPY3, SPRR4, ELOVL2, DHRS2,
CABYR, PRKD1, RIPPLY1, DAB1, FMO1, OR11H4, SPATA31A7, PNRC2, EPB41L5, GSG1L, TNFRSF13B, ERP27, DUSP29, MKRN1, SYT16, CACNA2D2, CYP4F2, CRYGD, AKAP6, UGT3A1, OR1J1, TSC22D3, IQCE, G2E3, TSSK4,
BMAL2, BRME1, KRT10, CDC25B, TEF, CPNE7, CD101, SCRN1, DEPDC1, TNFSF12, FUNDC2, CHST4, ZNF12, SMURF2, SLC5A4, XCR1, SRL, FADD, USP49, OR13C4, HK2, SOX5, NSRP1
